# hydrogendeuterium

Organism: Homo sapiens
Source: Harmonizome dataset GeneRIF Biological Term Annotations
Set type: biological term
Association: gene-biological term associations from literature-supported statements describing functions of genes
Measurement: association by literature curation

Genes (11):
- APP (amyloid beta precursor protein)
- CRYAA (crystallin alpha A)
- NCF1 (neutrophil cytosolic factor 1)
- C3 (complement C3)
- ESR1 (estrogen receptor 1)
- RAPGEF4 (Rap guanine nucleotide exchange factor 4)
- ESR2 (estrogen receptor 2)
- MDM2 (MDM2 proto-oncogene)
- FGF1 (fibroblast growth factor 1)
- ADRB2 (adrenoceptor beta 2)
- CRYAB (crystallin alpha B)
